6-phosphogluconolactonase activity (GO:0017057)
Homo sapiens, miEAA, GO Annotations indirect mature

microRNAs (50):
hsa-miR-6794-3p, hsa-miR-5699-3p, hsa-miR-4515, hsa-miR-3134, hsa-miR-8082, hsa-miR-4639-3p, hsa-miR-6732-3p, hsa-miR-1322, hsa-miR-6895-3p, hsa-miR-1288-3p, hsa-miR-579-3p, hsa-miR-335-5p, hsa-miR-4740-5p, hsa-miR-4684-5p, hsa-miR-7-1-3p, hsa-miR-30e-5p, hsa-miR-129-5p, hsa-miR-664b-3p, hsa-miR-6088, hsa-miR-124-3p, hsa-miR-1272, hsa-miR-4770, hsa-miR-3664-5p, hsa-miR-4534, hsa-miR-10b-5p,
hsa-miR-4694-3p, hsa-miR-526b-5p, hsa-miR-30c-5p, hsa-miR-143-3p, hsa-miR-1269b, hsa-miR-1269a, hsa-miR-339-5p, hsa-miR-6818-3p, hsa-miR-29a-5p, hsa-miR-7-2-3p, hsa-miR-30a-5p, hsa-miR-4708-5p, hsa-miR-593-3p, hsa-miR-4421, hsa-miR-10a-5p, hsa-miR-605-3p, hsa-miR-8055, hsa-miR-196a-3p, hsa-miR-1178-5p, hsa-miR-30d-5p, hsa-miR-5002-5p, hsa-miR-30b-5p, hsa-miR-1182, hsa-miR-3622a-5p, hsa-miR-1304-3p
